Organism: Rattus norvegicus
Source: Alliance of Genome Resources disease annotations
Evidence codes: IEA electronic annotation

Associated genes (1):
- Samd12 (sterile alpha motif domain containing 12): implicated via orthology, IEA based on SAMD12 (Hsa)

Disease: familial adult myoclonic epilepsy 1
A familial adult myoclonic epilepsy that has material basis in a heterozygous 5-bp repeat expansion in the SAMD12 gene on chromosome 8q24.11-q24.12.
Identifier: DOID:0111690
Synonyms: BAFME1; benign adult familial myoclonic epilepsy 1; benign adult familial myoclonic epilepsy, type 1; FAME1; familial cortical myoclonic tremor and epilepsy 1; familial cortical myoclonic tremor with epilepsy
Parent terms: is a autosomal dominant disease; is a familial adult myoclonic epilepsy
